Organism: Rattus norvegicus
Source: Gene Ontology annotations
Aspect: molecular function
Evidence codes: IBA biological aspect of ancestor; IEA electronic annotation; ISO sequence orthology

Genes annotated directly (1):
- Alg11 (ALG11, alpha-1,2-mannosyltransferase): enables, IEA; IBA; ISO

GO term: GDP-Man:Man(3)GlcNAc(2)-PP-Dol alpha-1,2-mannosyltransferase activity
Catalysis of the reaction: an alpha-D-Man-(1->3)-[alpha-D-Man-(1->6)]-beta-D-Man-(1->4)-beta-D-GlcNAc-(1->4)-alpha-D-GlcNAc-diphospho-di-trans,poly-cis-dolichol + 2 GDP-alpha-D-mannose = an alpha-D-Man-(1->2)-alpha-D-Man-(1->2)-alpha-D-Man-(1->3)-[alpha-D-Man-(1->6)]-beta-D-Man-(1->4)-beta-D-GlcNAc-(1->4)-alpha-D-GlcNAc-diphospho-di-trans,poly-cis-dolichol + 2 GDP + 2 H+.
Identifier: GO:0004377
Parent terms: is a alpha-1,2-mannosyltransferase activity; is a GlcNAc(2)-PP-Dol mannosyltransferase activity
